Organism: Caenorhabditis elegans
Source: Alliance of Genome Resources curated wild-type expression

Genes expressed here (1):
- pag-3 (Zinc finger protein GFI1 homolog pag-3): (Nematoda Life Stage, immunohistochemistry) PMID:11923211

Structure: P4.aa
post-embryonic cell of pedigree P4.aa
Identifier: WBbt:0007246
Parent terms: is a post-embryonic cell
